regulation of interleukin-12 biosynthetic process
Homo sapiens, Harmonizome dataset GO Biological Process Annotations

Any process that modulates the frequency, rate or extent of the chemical reactions and pathways resulting in the formation of interleukin-12. (Gene Ontology, GO_0045075)

Link: http://amigo.geneontology.org/amigo/term/GO:0045075
Set type: biological process
Association: gene-biological process associations from curated gene annotations
Measurement: association by literature curation

Genes (9):
- LTB (lymphotoxin beta)
- NFKB1 (nuclear factor kappa B subunit 1)
- RELA (RELA proto-oncogene, NF-kB subunit)
- IRF1 (interferon regulatory factor 1)
- IFNG (interferon gamma)
- REL (REL proto-oncogene, NF-kB subunit)
- MAST2 (microtubule associated serine/threonine kinase 2)
- TRAF6 (TNF receptor associated factor 6)
- TLR4 (toll like receptor 4)
